erythrokeratodermia variabilis et progressiva 2
Danio rerio, Alliance of Genome Resources disease annotations

An erythrokeratodermia variabilis that is characterized by persistent plaque-like or generalized hyperkeratosis and transient red patches of variable size, shape, and location and that has material basis in heterozygous mutation in the gene encoding connexin-30.3 (GJB4) on chromosome 1p34.

Identifier: DOID:0080248
Synonyms: EKVP2; GJB4-RELATED CONDITION; GJB4-RELATED DISORDERS
Parent terms: is a erythrokeratodermia variabilis; is a autosomal dominant disease
Evidence codes: IEA electronic annotation

Associated genes (2):
- gjb10 (gap junction protein beta 10): implicated via orthology, IEA based on GJB4 (Hsa)
- gjb9b (gap junction protein beta 9b): implicated via orthology, IEA based on GJB4 (Hsa)
